Organism: Homo sapiens
Source: Probes & Drugs

Targets (9):
- CYP2C9 (cytochrome P450 family 2 subfamily C member 9): biochemical pActivity 5.96
- CSNK1E (casein kinase 1 epsilon): biochemical pActivity 7.0
- DDR1 (discoidin domain receptor tyrosine kinase 1): biochemical pActivity 6.61
- CYP3A4 (cytochrome P450 family 3 subfamily A member 4): biochemical pActivity 5.77
- MAPK10 (mitogen-activated protein kinase 10): biochemical pActivity 8.3
- KCNH2 (potassium voltage-gated channel subfamily H member 2): cellular pActivity 5.0
- MAPK9 (mitogen-activated protein kinase 9): biochemical pActivity 7.13
- MAPK8 (mitogen-activated protein kinase 8): biochemical pActivity 6.41
- MAPK14 (mitogen-activated protein kinase 14): biochemical pActivity 6.96

Compound: JNK3 inhibitor-1
